heme B biosynthetic process
Danio rerio, Gene Ontology annotations

The chemical reactions and pathways resulting in the formation of heme B, a Fe(II) porphyrin complex readily isolated from the hemoglobin of beef blood, but also found in other proteins including other hemoglobins, myoglobins, cytochromes P-450, catalases, peroxidases as well as b type cytochromes.

Identifier: GO:0006785
Synonyms: haem B biosynthesis; haem B biosynthetic process; heme B anabolism; heme B biosynthesis; heme B formation; heme B synthesis
Parent terms: is a heme biosynthetic process
Aspect: biological process
Evidence codes: IEA electronic annotation

Genes annotated directly (1):
- ppox (protoporphyrinogen oxidase): involved in, IEA
